Organism: Homo sapiens
Source: HGNC gene groups

Members (1):
- GPER1

Gene group: G protein-coupled estrogen receptor (GPER)
Identifier: HGNC group 934
Parent terms: subgroup of G protein-coupled receptors, Class A rhodopsin-like
